Panel: Intellectual disability syndromic and non-syndromic (part 5 of 10)
Species: Homo sapiens
Database: PanelApp Australia gene panels (green: diagnostic grade; amber: borderline; red: low evidence)
Description: This panel was created by merging the ID panels used by Genetic Health Queensland and by the Victorian Clinical Genetics Services. Discrepant gene classifications reviewed and resolved by Chirag Patel and Zornitza Stark. This is a consensus panel used by VCGS, GHQ and RMH. This panel has been compared against the Genomics England PanelApp Intellectual Disability panel, and all discrepancies have been resolved, with reciprocal reviews provided to Genomics England, 11/3/2020.
Parent terms: is a Neurology and neurodevelopmental disorders

Genes on the panel, continued:
- GTF2H4: red, (biallelic; Xeroderma pigmentosum, complementation group J, MIM# 621435) PMID:40924495 PMID:40924475
- POLD1 (DNA polymerase delta 1, catalytic subunit): red, (biallelic; Intellectual disability; immunodeficiency) PMID:31449058
- SCN1B: green, (biallelic; Epileptic encephalopathy, early infantile, 52, MIM#617350)
- GPHN: green, (biallelic; Molybdenum cofactor deficiency C, MIM#615501) PMID:11095995 PMID:22040219
- RPS19: red, (monoallelic; Diamond-Blackfan anemia 1, MIM#105650)
- FANCB (FA complementation group B): amber, (biallelic; Fanconi anemia, complementation group B, MIM# 300514)
- DYNC2I2: red, (biallelic; Short-rib thoracic dysplasia 11 with or without polydactyly; OMIM #615633)
- EOGT: red, (biallelic; Adams-Oliver syndrome 4, MIM#615297) PMID:31368252
- USP7: green, (monoallelic; Hao-Fountain syndrome, MIM# 616863; MONDO:0014805) PMID:30679821 PMID:26365382
- ATG4D: green, (biallelic; Neurodevelopmental disorder, MONDO:0700092, ATG4D-related)
- GNB1: green, (monoallelic; Mental retardation, autosomal dominant 42, MIM# 616973) PMID:27108799 PMID:30194818
- SPAG9: red, (biallelic; Neurodevelopmental disorder, MONDO:0700092, SPAG9-related) PMID:39846792
- CRB2 (crumbs cell polarity complex component 2): green, (biallelic; Ventriculomegaly with cystic kidney disease, MIM# 219730) PMID:25557780 PMID:33687977
- LARS1: green, (biallelic; Infantile liver failure syndrome 1, MIM# 615438; Seizures) PMID:32699352
- KATNB1: green, (biallelic; Lissencephaly 6, with microcephaly, MIM#	616212) PMID:25521378 PMID:25521379
- GNPTG: green, (biallelic; Mucolipidosis III gamma, MIM# 252605; MONDO:0009652) PMID:10712439 PMID:19370764
- PDSS1: green, (biallelic; Coenzyme Q10 deficiency, primary, 2 MIM#614651) PMID:17332895 PMID:22494076
- RMND1: green, (biallelic; Combined oxidative phosphorylation deficiency 11 MIM#614922) PMID:26395190
- HIRA: green, (monoallelic; Neurodevelopmental disorder, MONDO:0700092, HIRA-related) PMID:33417013 PMID:28135719
- CLCN3: green, (both monoallelic and biallelic (but biallelic mutations cause a more severe disease form); Neurodevelopmental disorder with hypotonia and brain abnormalities, MIM# 619512; Neurodevelopmental disorder with seizures and brain abnormalities, MIM# 619517) PMID:34186028
- BCL11A: green, (monoallelic; Dias-Logan syndrome, MIM# 617101) PMID:27453576 PMID:32903878
- NFIA: green, (monoallelic; Brain malformations with or without urinary tract defects - MIM#613735) PMID:35018717 PMID:33973697
- CFHR1: red, (both monoallelic and biallelic; Hemolytic uremic syndrome, atypical, susceptibility to, MIM#235400)
- KCNT2: green, (monoallelic; Epileptic encephalopathy, early infantile 57, 617771) PMID:29069600 PMID:29740868
- EBP (EBP cholestenol delta-isomerase): green, (x-linked; Chondrodysplasia punctata, X-linked dominant MIM#302960; Conradi-Hunermann syndrome)
- TMEM94: green, (biallelic; Intellectual developmental disorder with cardiac defects and dysmorphic facies, MIM#618316) PMID:30526868
- CLN8: green, (biallelic; neuronal ceroid lipofuscinosis MONDO:0016295)
- MYH10: green, (monoallelic; AD complex neurodevelopmental disorder  with or without congenital anomalies (MONDO:0100465)) PMID:24825879 PMID:24901346
- POLG: green, (both monoallelic and biallelic; Mitochondrial DNA depletion syndrome 4A (Alpers type) MIM#203700; Mitochondrial DNA depletion syndrome 4B (MNGIE type) MIM#613662) PMID:20301791
- NMNAT1: amber, (biallelic; Spondyloepiphyseal dysplasia, sensorineural hearing loss, intellectual disability, and Leber congenital amaurosis (SHILCA), MIM#619260) PMID:32533184 PMID:33668384
- SLC6A8: green, (x-linked; Cerebral creatine deficiency syndrome 1, MIM# 300352) PMID:27604308 PMID:16738945
- EPHA7 (EPH receptor A7): amber, (monoallelic; Neurodevelopmental disorder MONDO:0700092,EPHA7-related) PMID:34176129
- ZMYM2: green, (monoallelic; Neurodevelopmental-craniofacial syndrome with variable renal and cardiac abnormalities, MIM#	619522) PMID:32891193
- SF1: green, (monoallelic; Neurodevelopmental disorder, MONDO:0700092, SF1-related)
- SLF2: green, (biallelic; Atelis syndrome 1, MIM# 620184) PMID:36333305
- ATP1A1: green, (monoallelic; Intellectual disability; seizures) PMID:30388404
- MAEA: green, (monoallelic; Neurodevelopmental disorder, MONDO:0700092, MAEA-related) PMID:40880485
- NSD2: green, (monoallelic; Rauch-Steindl syndrome, MIM# 619695; Microcephaly) PMID:30345613 PMID:31171569
- ACADSB: amber, (biallelic; 2-methylbutyrylglycinuria, MIM# 610006)
- PCBP1: green, (monoallelic; Neurodevelopmental disorder, MONDO:0700092, PCBP1-related) PMID:41415500
- TTC1: red, (biallelic; Pontocerebellar hypoplasia, MONDO:0020135, TTC1-related) PMID:40879651
- ZEB2: green, (monoallelic; Mowat-Wilson syndrome, MIM# 235730; MONDO:0009341) PMID:29300384
- GPSM2: red, (biallelic; Chudley-McCullough syndrome, MIM#604213) PMID:20602914 PMID:22578326
- BBS7 (Bardet-Biedl syndrome 7): green, (biallelic; Bardet-Biedl syndrome 7, MIM# 615984; MONDO:0014435) PMID:12567324 PMID:21937992
- OSGEP: green, (biallelic; Galloway-Mowat syndrome 3, MIM#	617729) PMID:28805828 PMID:28272532
- POU3F3: green, (monoallelic; Snijders Blok-Fisher syndrome MIM#618604) PMID:31303265
- ENTPD1: green, (biallelic; Spastic paraplegia 64, autosomal recessive, MIM#	615683) PMID:35471564
- SMARCA2: green, (monoallelic; Nicolaides-Baraitser syndrome, MIM #601358; Blepharophimosis-intellectual disability syndrome,  MIM#619293) PMID:26468571 PMID:32694869
- SSPOP: green, (biallelic; Neurodevelopmental disorder, MONDO:0700092, SSPOP-related)
- AGK: red, (biallelic; Sengers syndrome, MIM#212350)
- PUS1: green, (biallelic; Myopathy, lactic acidosis, and sideroblastic anaemia 1, MIM# 600462) PMID:25227147 PMID:17056637
- H4C9: green, (monoallelic; Neurodevelopmental syndrome, MONDO:0700092, HIST1H4I-related)
- MSMO1: green, (biallelic; Microcephaly, congenital cataract, and psoriasiform dermatitis, MIM# 616834; MONDO:0014793) PMID:27604308 PMID:21285510
- NCAPG2: amber, (biallelic; Khan-Khan-Katsanis syndrome, MIM# 618460) PMID:30609410
- SPRED2: green, (biallelic; Noonan syndrome 14, MIM# 619745)
- BLOC1S1: green, (biallelic; Neurodevelopmental disorder, MONDO:0700092, BLOC1S1-related) PMID:33875846 PMID:41887224
- PDHX: green, (biallelic; Lacticacidemia due to PDX1 deficiency MIM#245349) PMID:34138529
- TLK2: green, (both monoallelic and biallelic (but biallelic mutations cause a more severe disease form); Intellectual disability, MIM 618050; Neurodevelopmental disease) PMID:29861108 PMID:29942082
- ZDHHC16: amber, (biallelic; neurodevelopmental disorder MONDO:0700092, ZDHHC16-related) PMID:39313616
- INPP5E: green, (biallelic; Joubert syndrome 1, MIM# 213300; MONDO:0008944) PMID:19668216 PMID:32139166
- ERMARD: red, (monoallelic; Periventricular nodular heterotopia 6, MIM#615544) PMID:24056535 PMID:27087860
- NDUFB9: amber, (biallelic; Mitochondrial complex I deficiency, nuclear type 24, MIM#618245) PMID:22200994 PMID:38129218
- BICD2: red, (monoallelic; Spinal muscular atrophy, lower extremity-predominant, 2A, autosomal dominant, MIM#615290)
- ASCC3: green, (biallelic; Intellectual developmental disorder, autosomal recessive 81, MIM# 620700) PMID:21937992 PMID:35047834
- PAX2: red, (monoallelic; Papillorenal syndrome, MIM#120330)
- AAAS: green, (biallelic; Achalasia-addisonianism-alacrimia syndrome, MIM#231550)
- ADNP: green, (monoallelic; Helsmoortel-van der Aa syndrome MIM#615873; MONDO:0014379) PMID:24531329 PMID:25057125
- MRPL3: amber, (biallelic; Combined oxidative phosphorylation deficiency 9; OMIM #614582) PMID:21786366
- NDUFS7: green, (biallelic; Mitochondrial complex I deficiency, nuclear type 3 (MIM# 618224)) PMID:22644603
- RHEB: green, (other; Neurodevelopmental disorder MONDO:0700092, RHEB-related; Intellectual disability) PMID:31337748 PMID:29051493
- SLITRK2: green, (x-linked; Intellectual developmental disorder, X-linked 111, MIM# 301107) PMID:35840571
- GABRA3: green, (x-linked; Epilepsy, X-linked 2, with or without impaired intellectual development and dysmorphic features, MIM# 301091)
- CDC6: red, (biallelic; Meier-Gorlin syndrome 5 (MIM#613805)) PMID:21358632
- YARS1: green, (biallelic; Infantile-onset multisystem neurologic, endocrine, and pancreatic disease 2, MIM# 619418) PMID:30304524 PMID:29232904
- SLC6A17 (solute carrier family 6 member 17): green, (biallelic; Intellectual developmental disorder, autosomal recessive 48, MIM# 616269) PMID:25704603 PMID:23672601
- FH: green, (biallelic; Fumarase deficiency (MIM# 606812)) PMID:31746132 PMID:29052812
- PMM2: green, (biallelic; Congenital disorder of glycosylation, type Ia MIM#212065) PMID:20301289
- PDZD8: green, (biallelic; Intellectual developmental disorder with autism and dysmorphic facies, MIM#	620021) PMID:35227461
- FHIP2A: red, (biallelic; no OMIM number yet) PMID:27431290
- RAB39B: green, (x-linked; Intellectual developmental disorder, X-linked 72, OMIM:300271; Waisman syndrome, OMIM:311510) PMID:20159109 PMID:25434005
- ZIC2: green, (monoallelic; Holoprosencephaly 5 MONDO:0012322) PMID:21940735
- RFX6: red, (biallelic; Mitchell-Riley syndrome, MIM#615710)
- CAMK2D: green, (monoallelic; Neurodevelopmental disorder (MONDO#0700092), CAMK2D-related)
- SLC5A2: red, (both monoallelic and biallelic; Renal glucosuria; OMIM #233100)
- FAM177A1: green, (biallelic; Neurodevelopmental disorder with white matter abnormalities and gait disturbance, MIM# 621152)
- LMNA: red, (unknown)
- SURF1: green, (biallelic; Mitochondrial complex IV deficiency, nuclear type 1, MIM# 220110) PMID:9843204 PMID:9837813
- RAB40AL (RAB40A like): red, (x-linked; MENTAL RETARDATION, X-LINKED, SYNDROMIC, MARTIN-PROBST TYPE) PMID:25044830
- SPRED1: green, (monoallelic; Legius syndrome, MIM# 611431) PMID:17704776 PMID:19366998
- TUBG1: green, (monoallelic; complex cortical dysplasia with other brain malformations 4 MONDO:0014171) PMID:29706637 PMID:23603762
- BSCL2: green, (monoallelic; congenital generalized lipodystrophy type 2 MONDO:0010020) PMID:12362029 PMID:26072926
- DENND5A: green, (biallelic; Epileptic encephalopathy, early infantile, 49, MIM#	617281) PMID:27431290 PMID:27866705
- ZNF41: red, (x-linked; non-syndromic X-linked intellectual disability MONDO:0019181) PMID:14628291 PMID:23871722
- DPH2: green, (biallelic; Developmental delay with short stature, dysmorphic facial features, and sparse hair 2, MIM# 620062; Diphthamide-deficiency syndrome) PMID:32576952 PMID:27421267
- RTN4IP1: green, (biallelic; Optic atrophy 10 with or without ataxia, mental retardation, and seizures, MIM#616732) PMID:26593267
- SETD2: green, (monoallelic; Luscan-Lumish syndrome, MIM#616831; Rabin-Pappas syndrome,MIM# 620155) PMID:29681085 PMID:32710489
- CDK9: amber, (biallelic; multiple congenital anomalies/dysmorphic syndrome-variable intellectual disability syndrome MONDO:0015160; CHARGE-like syndrome with retinal dystrophy) PMID:33640901 PMID:30237576
- SGPL1: green, (biallelic; Sphingosine Phosphate Lyase Insufficiency Syndrome; RENI syndrome (MIM#617575)) PMID:33074640
- PTCH1: green, (monoallelic; Holoprosencephaly 7, MIM# 610828)
- IGF2: red, (unknown; Growth restriction, severe, with distinctive facies, MIM#616489) PMID:31544945 PMID:26154720
- FARSA: green, (biallelic; Rajab interstitial lung disease with brain calcifications 2)
- NTRK1 (neurotrophic receptor tyrosine kinase 1): green, (biallelic; Insensitivity to pain, congenital, with anhidrosis - MIM#256800) PMID:10233776 PMID:19250380
- DDHD2: green, (biallelic; hereditary spastic paraplegia 54 MONDO:0014018) PMID:23486545 PMID:23176823
- KCNK9: green, (monoallelic; Birk-Barel syndrome, MIM# 612292; MONDO:0012856) PMID:28333430 PMID:27151206
- THOC6: green, (biallelic; Beaulieu-Boycott-Innes syndrome, MIM# 613680) PMID:23621916 PMID:26739162
- TRIM74: red, (biallelic; Neurodevelopmental disorder, TRIM74-related, MONDO:0700092) PMID:40735933
- CRELD1: green, (biallelic; Jeffries-Lakhani neurodevelopmental syndrome, MIM# 620771)
- MAST1: green, (monoallelic; Mega-corpus-callosum syndrome with cerebellar hypoplasia and cortical malformations; OMIM #618273) PMID:30449657
- CLPB: green, (both monoallelic and biallelic; 3-methylglutaconic aciduria, type VII, with cataracts, neurologic involvement and neutropaenia, MIM# 616271; 3-methylglutaconic aciduria, type VIIA, autosomal d) PMID:25597510 PMID:34140661
- NPHP3: green, (biallelic; Meckel syndrome 7, MIM# 267010) PMID:18371931
- CEP89: amber, (biallelic; Mitochondrial complex IV deficiency) PMID:23575228
- CPS1: green, (biallelic; Carbamoylphosphate synthetase I deficiency MIM#237300) PMID:8486760 PMID:17310273
- EZH1: green, (both monoallelic and biallelic; Neurodevelopmental disorder (MONDO:0700092), EZH1-related) PMID:37433783
- CISD2: red, (biallelic; Wolfram syndrome 2, MIM#604928)
- THRB (thyroid hormone receptor beta): amber, (both monoallelic and biallelic; Thyroid hormone resistance, autosomal recessive, MIM# 274300; Thyroid hormone resistance, autosomal dominant, MIM# 188570) PMID:22319036 PMID:1682340
- FAR1: green, (both monoallelic and biallelic; Peroxisomal fatty acyl-CoA reductase 1 disorder, MIM#616154; Cataracts, spastic paraparesis, and speech delay, MIM#619338) PMID:25439727 PMID:33239752
- ABCG5: red, (biallelic; Sitosterolemia 2, MIM#618666)
- SLC45A1: green, (biallelic; Intellectual developmental disorder with neuropsychiatric features, MIM# 617532) PMID:28434495 PMID:39003656
- PTPA: amber, (biallelic; Intellectual disability; Parkinsonism) PMID:36073231
- SOX10: green, (monoallelic; Peripheral demyelinating neuropathy Central demyelination, Waardenburg and Hirschsprung disease, OMIM #609136; Waardenburg syndrome, type 2E, with or without ne) PMID:10762540 PMID:34667088
- WDR19 (WD repeat domain 19): red, (biallelic; ?Short-rib thoracic dysplasia 5 with or without polydactyly, OMIM #614376; Nephronophthisis 13, OMIM #614377)
- RIMS1: red, (monoallelic; Autism; Cone-rod dystrophy 7 , MIM#603649) PMID:25284784 PMID:12659814
- CELF4: green, (monoallelic; Neurodevelopmental disorder, MONDO:0700092, CELF4-related) PMID:40108438
- PTCD3: green, (biallelic; Combined oxidative phosphorylation deficiency-51, MIM#619057; Intellectual disability) PMID:30607703 PMID:19427859
- ADAMTSL2: red, (biallelic; Geleophysic dysplasia 1, MIM#231050)
- MYCN: green, (monoallelic; Feingold syndrome 1 MIM#164280; Megalencephaly-polydactyly syndrome, MIM#	620748) PMID:37710961
- AHCY: green, (biallelic; Hypermethioninemia with deficiency of S-adenosylhomocysteine hydrolase, MIM#613752) PMID:31957987 PMID:27671891
- EMX2: amber, (monoallelic; complex neurodevelopmental disorder - MONDO:0100038, EMX2-related; Hypogonadotropic hypogonadism, MONDO:0015770, EMX2-related) PMID:41765865 PMID:34829455
- FRY: amber, (biallelic; Sensorineural hearing loss disorder, MONDO:0020678; Neurodevelopmental disorder, MONDO:0700092, FRY-related)
- YWHAZ: amber, (monoallelic; Neurodevelopmental disorder, MONDO:0700092, YWHAZ-related) PMID:36001342 PMID:31024343
- MASP1: green, (biallelic; 3MC syndrome 1, MIM# 257920; MONDO:0009770) PMID:26789649 PMID:21258343
- MMGT1: amber, (monoallelic; Neurodevelopmental disorder MONDO:0700092, MMGT1-related) PMID:33057194
- NSUN6: green, (biallelic; Intellectual developmental disorder, autosomal recessive 82, MIM# 620779) PMID:37226891
- PGM2L1: green, (biallelic; Neurodevelopmental disorder) PMID:33979636
- RBM28: amber, (biallelic; Alopecia, neurologic defects, and endocrinopathy syndrome, MIM#612079) PMID:18439547 PMID:33941690
- BTD: green, (biallelic; biotinidase deficiency MONDO:0009665) PMID:7550325 PMID:9375914
- FOXRED1: green, (biallelic; Mitochondrial disease MONDO:0044970) PMID:31434271 PMID:20818383
- PRDM13: green, (biallelic; Pontocerebellar hypoplasia, type 17, MIM# 619909; Cerebellar dysfunction, impaired intellectual development, and hypogonadotropic hypogonadism, MIM# 619761) PMID:34730112 PMID:35390279
- POMT2: green, (biallelic; myopathy caused by variation in POMT2 MONDO:0700071)
- ALDH4A1: green, (biallelic; Hyperprolinemia, type II MIM#239510; disorders of ornithine or proline metabolism) PMID:9700195 PMID:34037900
- SPART: green, (biallelic; Troyer syndrome, MIM# 275900; SPG20) PMID:31535723 PMID:31535723
- SLC6A9: green, (biallelic; Glycine encephalopathy with normal serum glycine 617301) PMID:27481395 PMID:27773429
- ZBTB20: green, (monoallelic; Primrose syndrome, MIM# 259050) PMID:25017102 PMID:27061120
- ZNRF3: green, (monoallelic; Complex neurodevelopmental disorder MONDO:0100038) PMID:39168120
- SVBP: green, (biallelic; Neurodevelopmental disorder with ataxia, hypotonia, and microcephaly, MIM #618569; Spastic paraplegia 94, autosomal recessive, MIM# 621150) PMID:31363758 PMID:30607023
- BBS5: green, (biallelic; Bardet-Biedl syndrome 5, MIM#615983; MONDO:0014434) PMID:19252258 PMID:15137946
- DNMT3A: green, (monoallelic; Tatton-Brown-Rahman syndrome, MIM#615879; primordial dwarfism with intellectual disability and microcephaly) PMID:30478443 PMID:24614070
- TUBB2A: green, (monoallelic; Cortical dysplasia, complex, with other brain malformations 5, MIM# 615763) PMID:32571897
- DMRTA2: amber, (biallelic; Microcephaly, MONDO:0001149, DMRTA2-related) PMID:40541527 PMID:26757254
- HADHB: green, (biallelic; Trifunctional protein deficiency, MIM#609015)
- PLCH1 (phospholipase C eta 1): amber, (biallelic; Holoprosencephaly 14, MIM# 619895) PMID:33820834
- GJA1: red, (both monoallelic and biallelic; Atrioventricular septal defect 3, MIM#600309; Craniometaphyseal dysplasia, autosomal recessive, MIM#218400)
- ATP1A2: green, (monoallelic; Alternating hemiplegia of childhood 1, MIM# 104290; Developmental and epileptic encephalopathy 98, MIM# 619605) PMID:33880529
- OXR1: green, (biallelic; Intellectual disability; seizures) PMID:31785787
- HNRNPC: green, (monoallelic; intellectual developmental disorder-74, MIM#620688) PMID:37541189
- PCGF2: green, (monoallelic; Turnpenny-Fry syndrome, MIM# 618371) PMID:30343942
- G6PC3: red, (biallelic; Neutropenia, severe congenital 4, autosomal recessive, MIM# 612541) PMID:20717171
- NRAS (NRAS proto-oncogene, GTPase): green, (monoallelic; Noonan syndrome 6, MIM# 613224) PMID:19966803 PMID:26467218
- FUT8: green, (biallelic; Congenital disorder of glycosylation with defective fucosylation 1, MIM#618005) PMID:29304374
- EIF2B3: red, (biallelic; Leukoencephalopathy with vanishing white matter, MIM#603896)
- PRICKLE1: red, (unknown; Epilepsy, progressive myoclonic 1B, MIM#612437)
- EIF4A3: green, (biallelic; Robin sequence with cleft mandible and limb anomalies, MIM# 268305; Richieri-Costa-Pereira syndrome) PMID:24360810
- SMPD1 (sphingomyelin phosphodiesterase 1): green, (biallelic; Niemann-Pick disease, type A, MIM# 257200; MONDO:0009756) PMID:32292456 PMID:32280632
- PHKA2: red, (x-linked; Glycogen storage disease, type IXa1, MIM#306000)
- BUB1B: green, (biallelic; Mosaic variegated aneuploidy syndrome 1, MIM# 257300) PMID:21190457 PMID:15475955
- CRKL: red, (monoallelic) PMID:28121514 PMID:25565927
- MED17: green, (biallelic; Microcephaly, postnatal progressive, with seizures and brain atrophy, MIM#613668) PMID:30345598
- PEX19: green, (biallelic; Peroxisome biogenesis disorder 12A (Zellweger) MIM#614886) PMID:10051604 PMID:20683989
- DLD: green, (biallelic; Dihydrolipoamide dehydrogenase deficiency MIM#246900) PMID:34745891 PMID:33092611
- COMMD9: red, (biallelic; Neurodevelopmental disorder, MONDO:0700092, COMMD9-related)
- PACS2: green, (monoallelic; Epileptic encephalopathy, early infantile, 66, MIM#618067) PMID:29656858
- DNAJA3: amber, (biallelic; Mitochondrial disease, MONDO:0044970, DNAJA3-related) PMID:34750646 PMID:30770860
- TRIP12: green, (monoallelic; Mental retardation autosomal dominant 49, Clark-Baraitser Syndrome, MIM#617752) PMID:27848077 PMID:28251352
- COL4A1: green, (both monoallelic and biallelic; COL4A1-related disorder MONDO:0800461) PMID:30413629 PMID:33912663
- ERCC6L2 (ERCC excision repair 6 like 2): green, (biallelic; pancytopenia-developmental delay syndrome MONDO:0014317) PMID:24507776 PMID:27185855
- AFG3L2: red, (biallelic; Spastic ataxia 5, autosomal recessive, MIM#614487)
- ERBB4: amber, (monoallelic; Intellectual disability) PMID:33603162
- C12orf57: green, (biallelic; Temtamy syndrome MIM#218340) PMID:29383837 PMID:31853307
- PAX5: green, (both monoallelic and biallelic; Neurodevelopmental disorder MONDO:0700092, PAX5-related; Hypogammaglobulinaemia) PMID:35094443 PMID:31452935
- SLC35A3: amber, (biallelic; Arthrogryposis, mental retardation, and seizures OMIM #615553; Skeletal dysplasia) PMID:28328131 PMID:24031089
- TAOK2: green, (monoallelic; neurodevelopmental disorder, MONDO:0700092, TAOK2-related) PMID:39737487
- IPO8: green, (biallelic; Vascular aneurysm, immune dysregulation, skeletal anomalies, and skin and joint laxity, MIM# 619472; Loeys-Dietz syndrome-like) PMID:34010604 PMID:33875846
- NLGN2 (neuroligin 2): amber, (monoallelic; Neurodevelopmental disorder, MONDO:0700092, NLGN2-related) PMID:37506563 PMID:32405903
- PQBP1: green, (x-linked; Renpenning syndrome, MIM#309500) PMID:31840929 PMID:14634649
- WRAP53: red, (biallelic; Dyskeratosis congenita, autosomal recessive 3; OMIM# 613988)
- PDSS2: red, (biallelic; Coenzyme Q10 deficiency, primary, 3 MIM#614652) PMID:28125198 PMID:29032433
- CLN6: green, (biallelic; Ceroid lipofuscinosis, neuronal, 6, MIM# 601780)
- TAF1: green, (x-linked; Mental retardation, X-linked, syndromic 33, MIM# 300966) PMID:31646703
- RBFOX1: green, (monoallelic; Neurodevelopmental disorder (MONDO:0700092), RBFOX1-related) PMID:24664471 PMID:37962958
- NDUFAF3: amber, (biallelic; Mitochondrial complex I deficiency, nuclear type 18, MIM#618240) PMID:19463981
- DOCK4: green, (monoallelic; Neurodevelopmental disorder, MONDO:0700092, DOCK4-related) PMID:38526744
- FIBP (FGF1 intracellular binding protein): green, (biallelic; Thauvin-Robinet-Faivre syndrome, MIM#617107) PMID:40099975 PMID:37876348
- FAM50A: green, (x-linked; Mental retardation syndrome, X-linked, Armfield type (MIM #300261)) PMID:32703943
- ISCA2: green, (biallelic; Multiple mitochondrial dysfunctions syndrome 4, MIM# 616370) PMID:25539947 PMID:29297947
- WDR73: green, (biallelic; Galloway-Mowat syndrome 1 MONDO:0033005) PMID:26123727
- CMAS: red, (biallelic; Neurodevelopmental disorder, MONDO:0700092, CMAS-related) PMID:31495922
- GRIN2D: green, (monoallelic; Epileptic encephalopathy, early infantile, 46, MIM# 617162; intellectual disability) PMID:27616483 PMID:30280376
- SMC1A: green, (x-linked; Cornelia de Lange syndrome 2 MONDO:0010370) PMID:20301283
- ERCC8: green, (biallelic; Cockayne syndrome type 1 MONDO:0019569) PMID:20301516
- BBS4: green, (biallelic; Bardet-Biedl syndrome 4, MIM#615982; MONDO:0014433) PMID:12016587 PMID:11381270
- MANBA: green, (biallelic; Mannosidosis, beta, MIM# 248510; MONDO:0009562)
- BRSK2: green, (monoallelic; Neurodevelopmental disorder, MONDO:0700092, BRSK2-related) PMID:30879638
- SLK: green, (biallelic; Neurodevelopmental disorder, MONDO:0700092, SLK-related) PMID:40347834
- VPS37A: amber, (biallelic; Spastic paraplegia 53, autosomal recessive; OMIM #614898)
- CAMTA1: green, (monoallelic; Cerebellar ataxia, nonprogressive, with mental retardation (614756 AD)) PMID:32157189 PMID:22693284
- SART3 (spliceosome associated factor 3, U4/U6 recycling protein): green, (biallelic; Neurodevelopmental disorder (MONDO#0700092), SART3-related, with 46,XY gonadal dysgenesis)
- TWIST1: green, (monoallelic; Saethre-Chotzen syndrome MONDO:0007042) PMID:20301368
- NRXN1: green, (both monoallelic and biallelic (but biallelic mutations cause a more severe disease form); Pitt-Hopkins-like syndrome 2 - MIM#614325; Complex neurodevelopmental disorder, MONDO:0100038, NRXN1-related) PMID:25486015 PMID:19896112
- TSHR: red, (biallelic; Hypothyroidism, congenital, nongoitrous, 1, MIM# 275200)
- PRODH: amber, (biallelic; Hyperprolinemia, type I MIM#239500) PMID:17412540 PMID:12217952
- TMEM216: green, (biallelic; Joubert syndrome 2 MONDO:0011963) PMID:20036350
- EPG5: green, (biallelic; Vici syndrome, MIM# 242840) PMID:23222957 PMID:26917586
- CD96: amber, (monoallelic; C syndrome, MIM#211750) PMID:17847009
- KLHL7: green, (biallelic; PERCHING syndrome MONDO:0014890; acrocallosal syndrome MONDO:0008708) PMID:27392078 PMID:30142437
- WIPI2: green, (biallelic; Intellectual developmental disorder with short stature and variable skeletal anomalies 618453; global developmental delay) PMID:30968111 PMID:34557665
- TENM3: green, (biallelic; Microphthalmia, syndromic 15, MIM#615145; coloboma) PMID:30513139 PMID:22766609
- CCDC149: red, (biallelic; Syndromic disease, MONDO:0002254, CCDC149-related) PMID:40459248 PMID:42554577
- ZNF536: green, (monoallelic; Neurodevelopmental disorder, MONDO:0700092, ZNF536-related) PMID:42697193
- IER3IP1: green, (biallelic; Microcephaly, epilepsy, and diabetes syndrome, MIM# 614231; Primary microcephaly-epilepsy-permanent neonatal diabetes syndrome, MONDO:0013647) PMID:21835305 PMID:22991235
- GABRA4 (gamma-aminobutyric acid type A receptor subunit alpha4): green, (monoallelic; Neurodevelopmental disorder MONDO:0700092, GABRA4-related)
- LGALS3BP: amber, (monoallelic; Neurodevelopmental disorder, MONDO:0700092) PMID:37205765 PMID:34728600
- SKIC3 (SKI3 subunit of superkiller complex): green, (biallelic; trichohepatoenteric syndrome 1 MONDO:0024541) PMID:29334452
- SLC1A2: green, (monoallelic; Epileptic encephalopathy, early infantile, 41, MIM#617105; Intellectual disability) PMID:27476654 PMID:28777935
- PAK1: green, (monoallelic; Intellectual developmental disorder with macrocephaly, seizures, and speech delay; OMIM #618158) PMID:30290153
- C2CD3 (C2 domain containing 3 centriole elongation regulator): green, (biallelic; Orofaciodigital syndrome XIV, MIM# 615948) PMID:30097616 PMID:27094867
- ATP13A2: amber, (biallelic; Kufor-Rakeb syndrome, MIM# 606693)
- GNAO1: green, (monoallelic; Epileptic encephalopathy, early infantile, 17; Neurodevelopmental disorder with involuntary movements) PMID:28747448 PMID:30682224
- RNU5B-1: green, (monoallelic; Neurodevelopmental disorder with seizures and joint laxity, MIM# 621302) PMID:40442284
- VPS35L: green, (biallelic; Ritscher-Schinzel syndrome-3 (RTSC3), MIM#619135) PMID:25434475 PMID:31712251
- PTPRG: amber, (monoallelic; Neurodevelopmental disorder, MONDO:0700092) PMID:37056996
- NSF: green, (monoallelic; Developmental and epileptic encephalopathy 96, MIM# 619340; Seizures) PMID:31675180
- LAMA1: green, (biallelic; ataxia - intellectual disability - oculomotor apraxia - cerebellar cysts syndrome MONDO:0014419) PMID:24013853
- COG4: green, (both monoallelic and biallelic; Saul-Wilson syndrome, OMIM #618150; Congenital disorder of glycosylation, type IIj, OMIM #613489) PMID:31949312 PMID:30290151
- UFSP2: green, (biallelic; Developmental and epileptic encephalopathy 106, MIM# 620028; Abnormal muscle tone) PMID:33473208
- MYT1L (myelin transcription factor 1 like): green, (monoallelic; Mental retardation, autosomal dominant 39, MIM# 616521) PMID:28859103 PMID:32065501
- DOP1A: green, (both monoallelic and biallelic; Neurodevelopmental disorder, MONDO:0700092, DOP1A-related) PMID:42164854 PMID:38818041
- SMAD6: green, (monoallelic)
- TRMT1: green, (biallelic; Intellectual developmental disorder, autosomal recessive 68	MIM#618302) PMID:26308914
- CDKL2: amber, (monoallelic; Neurodevelopmental disorder, MONDO:0700092, CDKL2-related)
- NUS1 (NUS1 dehydrodolichyl diphosphate synthase subunit): green, (monoallelic; Mental retardation, autosomal dominant 55, with seizures, MIM# 617831) PMID:31656175 PMID:29100083
- CARS1: green, (biallelic; Intellectual disability; microcephaly)
- PIK3C3: red, (monoallelic; Cornelia de Lange syndrome - MONDO:0016033) PMID:40677927
- PISD: green, (biallelic; Intellectual disability; cataracts) PMID:30858161
- LAMC3: green, (biallelic; Cortical malformations, occipital, MIM# 614115) PMID:38758065 PMID:21572413
- RAB18: green, (biallelic; Warburg micro syndrome 3, MIM# 614222) PMID:11237903 PMID:23420520
- HMGCL: green, (biallelic; 3-hydroxy-3-methylglutaric aciduria MONDO:0009520) PMID:36771238 PMID:35646072
- PIK3R1: red, (monoallelic; SHORT syndrome, MIM#269880)
- ATG7 (autophagy related 7): green, (biallelic; Spinocerebellar ataxia, SCAR31, MIM#619422) PMID:34161705
- GLS: green, (both monoallelic and biallelic; Epileptic encephalopathy, early infantile, 71, MIM# 618328; Global developmental delay, progressive ataxia, and elevated glutamine, MIM# 618412) PMID:30970188 PMID:30239721
- SPECC1L: green, (monoallelic; Teebi hypertelorism syndrome 1, MIM# 145420) PMID:31953237 PMID:30472488
- CNKSR2: green, (x-linked; Intellectual developmental disorder, X-linked, syndromic, Houge type, MIM# 301008) PMID:34266427
- NDUFA1: green, (x-linked; Mitochondrial complex I deficiency, nuclear type 12 MIM#301020) PMID:29506883 PMID:19185523
- TGFB1: amber, (biallelic; Inflammatory bowel disease, immunodeficiency, and encephalopathy, MIM# 618213) PMID:29483653
- PTRHD1: green, (biallelic; Neurodevelopmental disorder with early-onset parkinsonism and behavioral abnormalities, MIM# 620747) PMID:30398675 PMID:27134041
- ESAM: green, (biallelic; Neurodevelopmental disorder with intracranial haemorrhage, seizures, and spasticity, MIM# 620371) PMID:36996813
- KIF26A: green, (biallelic; Cortical dysplasia, complex, with other brain malformations 11, MIM# 620156)
- FOXR1: amber, (monoallelic; Postnatal microcephaly, progressive brain atrophy and global developmental delay) PMID:34723967
- CAD: green, (biallelic; Epileptic encephalopathy, early infantile, 50, MIM# MIM 616457) PMID:25678555 PMID:28007989
- DHX30: green, (monoallelic; Neurodevelopmental disorder with severe motor impairment and absent language, MIM#617804) PMID:29100085
- PCDHGC4: green, (biallelic; Neurodevelopmental disorder with poor growth and skeletal anomalies, MIM# 619880) PMID:34244665
- DSCAM: green, (both monoallelic and biallelic (but biallelic mutations cause a more severe disease form); Neurodevelopmental disorder (MONDO:0700092), DSCAM-related; Autism MONDO:0005260) PMID:42063257 PMID:28600779
